Organism: Caenorhabditis elegans
Source: Gene Ontology annotations
Aspect: biological process
Evidence codes: IBA biological aspect of ancestor

Genes annotated directly (1):
- nnt-1 (NAD(P) transhydrogenase, mitochondrial): involved in, IBA

Further genes annotated to more specific terms (6):
F08F8.7, gspd-1, rpia-1, T25B9.9, tald-1, Y57G11C.3

GO term: NADPH regeneration
A metabolic process that replenishes the cellular or compartmental pool of NADPH by transfer of reducing equivalents from a donor substrate to NADP+, independent of the route or compartment involved.
Identifier: GO:0006740
Synonyms: NADP (reduced) regeneration; NADPH replenishment; reduced NADP regeneration; reduced nicotinamide adenine dinucleotide phosphate regeneration
Parent terms: is a generation of precursor metabolites and energy; is a NADP+ metabolic process
Child terms with annotated genes: pentose-phosphate shunt (6); pentose-phosphate shunt, oxidative branch (3)
